# specification of segmental identity, mandibular segment (GO:0042305)

Organism: Mus musculus
Source: miEAA, GO Annotations indirect mature

microRNAs (11):
mmu-miR-106b-5p, mmu-miR-17-5p, mmu-miR-1933-3p, mmu-miR-200c-3p, mmu-miR-20a-5p, mmu-miR-3074-2-3p, mmu-miR-324-3p, mmu-miR-431-5p, mmu-miR-669e-5p, mmu-miR-677-5p, mmu-miR-706
